# Alloxan Diabetes

Organism: Homo sapiens
Source: DisGeNET, curated associations
Class: Experimental Model of Disease

Associated genes (108):
- TP53 (tumor protein p53): score 0.50; CTD; 1 papers
- ACOX1 (acyl-CoA oxidase 1): score 0.30; CTD; 1 papers
- ADRA1A (adrenoceptor alpha 1A): score 0.30; CTD; 1 papers
- ADRB3 (adrenoceptor beta 3): score 0.30; CTD; 1 papers
- AGT (angiotensinogen): score 0.30; CTD; 3 papers
- FAS (Fas cell surface death receptor): score 0.30; CTD; 1 papers
- STS (steroid sulfatase): score 0.30; CTD; 1 papers
- ATF3 (activating transcription factor 3): score 0.30; CTD; 1 papers
- ATP2A2 (ATPase sarcoplasmic/endoplasmic reticulum Ca2+ transporting 2): score 0.30; CTD; 1 papers
- ATP2A3 (ATPase sarcoplasmic/endoplasmic reticulum Ca2+ transporting 3): score 0.30; CTD; 1 papers
- BAX (BCL2 associated X, apoptosis regulator): score 0.30; CTD; 1 papers
- BCL2 (BCL2 apoptosis regulator): score 0.30; CTD; 2 papers
- BCL2L1 (BCL2 like 1): score 0.30; CTD; 1 papers
- BDKRB1 (bradykinin receptor B1): score 0.30; CTD; 1 papers
- CASP3 (caspase 3): score 0.30; CTD; 1 papers
- CAT (catalase): score 0.30; CTD; 3 papers
- CAV1 (caveolin 1): score 0.30; CTD; 1 papers
- CAV3 (caveolin 3): score 0.30; CTD; 1 papers
- CD68 (CD68 molecule): score 0.30; CTD; 1 papers
- CHRM2 (cholinergic receptor muscarinic 2): score 0.30; CTD; 1 papers
- CPT1A (carnitine palmitoyltransferase 1A): score 0.30; CTD; 1 papers
- CPT1B (carnitine palmitoyltransferase 1B): score 0.30; CTD; 1 papers
- CYBA (cytochrome b-245 alpha chain): score 0.30; CTD; 2 papers
- CYBB (cytochrome b-245 beta chain): score 0.30; CTD; 1 papers
- CYP1A1 (cytochrome P450 family 1 subfamily A member 1): score 0.30; CTD; 1 papers
- ACE (angiotensin I converting enzyme): score 0.30; CTD; 1 papers
- NQO1 (NAD(P)H quinone dehydrogenase 1): score 0.30; CTD; 1 papers
- EDN1 (endothelin 1): score 0.30; CTD; 2 papers
- ESRRA (estrogen related receptor alpha): score 0.30; CTD; 1 papers
- ACSL1 (acyl-CoA synthetase long chain family member 1): score 0.30; CTD; 1 papers
- FOXO3 (forkhead box O3): score 0.30; CTD; 2 papers
- GCK (glucokinase): score 0.30; CTD; 1 papers
- GPD2 (glycerol-3-phosphate dehydrogenase 2): score 0.30; CTD; 1 papers
- GPX1 (glutathione peroxidase 1): score 0.30; CTD; 1 papers
- GSR (glutathione-disulfide reductase): score 0.30; CTD; 1 papers
- HK1 (hexokinase 1): score 0.30; CTD; 1 papers
- HMOX1 (heme oxygenase 1): score 0.30; CTD; 4 papers
- HSD11B1 (hydroxysteroid 11-beta dehydrogenase 1): score 0.30; CTD; 1 papers
- IAPP (islet amyloid polypeptide): score 0.30; CTD; 1 papers
- ICAM1 (intercellular adhesion molecule 1): score 0.30; CTD; 3 papers
- ID1 (inhibitor of DNA binding 1): score 0.30; CTD; 1 papers
- IFNG (interferon gamma): score 0.30; CTD; 1 papers
- IGF1 (insulin like growth factor 1): score 0.30; CTD; 1 papers
- IL1B (interleukin 1 beta): score 0.30; CTD; 1 papers
- IL6 (interleukin 6): score 0.30; CTD; 1 papers
- INSR (insulin receptor): score 0.30; CTD; 2 papers
- PDX1 (pancreatic and duodenal homeobox 1): score 0.30; CTD; 1 papers
- IRS1 (insulin receptor substrate 1): score 0.30; CTD; 1 papers
- KCNJ11 (potassium inwardly rectifying channel subfamily J member 11): score 0.30; CTD; 1 papers
- LEP (leptin): score 0.30; CTD; 1 papers
- LEPR (leptin receptor): score 0.30; CTD; 9 papers
- MAP3K5 (mitogen-activated protein kinase kinase kinase 5): score 0.30; CTD; 1 papers
- MFGE8 (milk fat globule EGF and factor V/VIII domain containing): score 0.30; CTD; 1 papers
- MMP2 (matrix metallopeptidase 2): score 0.30; CTD; 1 papers
- MMP9 (matrix metallopeptidase 9): score 0.30; CTD; 2 papers
- MPO (myeloperoxidase): score 0.30; CTD; 1 papers
- MT-CO2 (mitochondrially encoded cytochrome c oxidase II): score 0.30; CTD; 1 papers
- MT-ND1 (mitochondrially encoded NADH dehydrogenase 1): score 0.30; CTD; 1 papers
- NEUROD1 (neuronal differentiation 1): score 0.30; CTD; 1 papers
- NKX6-1 (NK6 homeobox 1): score 0.30; CTD; 1 papers
- NOS2 (nitric oxide synthase 2): score 0.30; CTD; 2 papers
- NOS3 (nitric oxide synthase 3): score 0.30; CTD; 8 papers
- SERPINE1 (serpin family E member 1): score 0.30; CTD; 1 papers
- PAX6 (paired box 6): score 0.30; CTD; 1 papers
- PCK1 (phosphoenolpyruvate carboxykinase 1): score 0.30; CTD; 1 papers
- PCSK2 (proprotein convertase subtilisin/kexin type 2): score 0.30; CTD; 1 papers
- PDK4 (pyruvate dehydrogenase kinase 4): score 0.30; CTD; 1 papers
- PFKM (phosphofructokinase, muscle): score 0.30; CTD; 1 papers
- PKLR (pyruvate kinase L/R): score 0.30; CTD; 1 papers
- PPARA (peroxisome proliferator activated receptor alpha): score 0.30; CTD; 3 papers
- PPARG (peroxisome proliferator activated receptor gamma): score 0.30; CTD; 3 papers
- PRKCA (protein kinase C alpha): score 0.30; CTD; 1 papers
- PRKCD (protein kinase C delta): score 0.30; CTD; 1 papers
- PRKCE (protein kinase C epsilon): score 0.30; CTD; 1 papers
- PTGS2 (prostaglandin-endoperoxide synthase 2): score 0.30; CTD; 2 papers
- RELA (RELA proto-oncogene, NF-kB subunit): score 0.30; CTD; 1 papers
- REN (renin): score 0.30; CTD; 1 papers
- S100A6 (S100 calcium binding protein A6): score 0.30; CTD; 1 papers
- CCL20 (C-C motif chemokine ligand 20): score 0.30; CTD; 1 papers
- CX3CL1 (C-X3-C motif chemokine ligand 1): score 0.30; CTD; 1 papers
- SLC2A2 (solute carrier family 2 member 2): score 0.30; CTD; 1 papers
- SLC2A4 (solute carrier family 2 member 4): score 0.30; CTD; 4 papers
- SLC9A1 (solute carrier family 9 member A1): score 0.30; CTD; 1 papers
- SLC9A3 (solute carrier family 9 member A3): score 0.30; CTD; 1 papers
- SNAP25 (synaptosome associated protein 25): score 0.30; CTD; 1 papers
- SOD1 (superoxide dismutase 1): score 0.30; CTD; 1 papers
- SOD2 (superoxide dismutase 2): score 0.30; CTD; 2 papers
- SREBF1 (sterol regulatory element binding transcription factor 1): score 0.30; CTD; 2 papers
- TGFB1 (transforming growth factor beta 1): score 0.30; CTD; 2 papers
- TIMP1 (TIMP metallopeptidase inhibitor 1): score 0.30; CTD; 1 papers
- TIMP2 (TIMP metallopeptidase inhibitor 2): score 0.30; CTD; 1 papers
- TNF (tumor necrosis factor): score 0.30; CTD; 6 papers
- TNFRSF1A (TNF receptor superfamily member 1A): score 0.30; CTD; 1 papers
- UCP2 (uncoupling protein 2): score 0.30; CTD; 2 papers
- VEGFA (vascular endothelial growth factor A): score 0.30; CTD; 1 papers
- YWHAH (tyrosine 3-monooxygenase/tryptophan 5-monooxygenase activation protein eta): score 0.30; CTD; 1 papers
- AOC3 (amine oxidase copper containing 3): score 0.30; CTD; 1 papers
- IRS2 (insulin receptor substrate 2): score 0.30; CTD; 1 papers
- S1PR4 (sphingosine-1-phosphate receptor 4): score 0.30; CTD; 1 papers
- AIFM1 (apoptosis inducing factor mitochondria associated 1): score 0.30; CTD; 1 papers
- S1PR2 (sphingosine-1-phosphate receptor 2): score 0.30; CTD; 1 papers
- PPARGC1A (PPARG coactivator 1 alpha): score 0.30; CTD; 1 papers
- SIRT1 (sirtuin 1): score 0.30; CTD; 2 papers
- FGF21 (fibroblast growth factor 21): score 0.30; CTD; 1 papers
- S1PR5 (sphingosine-1-phosphate receptor 5): score 0.30; CTD; 1 papers
- GPAM (glycerol-3-phosphate acyltransferase, mitochondrial): score 0.30; CTD; 1 papers
- ACOT1 (acyl-CoA thioesterase 1): score 0.30; CTD; 1 papers
- NCF1 (neutrophil cytosolic factor 1): score 0.30; CTD; 2 papers

UMLS: C0002152
